U46619
Homo sapiens, DGIdb

Targets (9):
- TBXA2R (thromboxane A2 receptor): agonist; GuideToPharmacology
- PTGER4 (prostaglandin E receptor 4): agonist; GuideToPharmacology
- PTGFR (prostaglandin F receptor): agonist; GuideToPharmacology
- PTGER2 (prostaglandin E receptor 2): agonist; GuideToPharmacology
- PTGDR (prostaglandin D2 receptor): agonist; GuideToPharmacology
- PTGER1 (prostaglandin E receptor 1): agonist; GuideToPharmacology
- PTGIR (prostaglandin I2 receptor): agonist; GuideToPharmacology
- PTGDR2 (prostaglandin D2 receptor 2): agonist; GuideToPharmacology
- PTGER3 (prostaglandin E receptor 3): agonist; GuideToPharmacology
